# RBMX (RNA binding motif protein X-linked)

Organism: Homo sapiens
Source: RegNetwork

Targets (21):
- ROS1 (ROS proto-oncogene 1, receptor tyrosine kinase)
- CIRBP (cold inducible RNA binding protein)
- FXR2 (FMR1 autosomal homolog 2)
- TRA2B (transformer 2 beta homolog)
- JUND (JunD proto-oncogene, AP-1 transcription factor subunit)
- SREK1 (splicing regulatory glutamic acid and lysine rich protein 1)
- KHDRBS3 (KH RNA binding domain containing, signal transduction associated 3)
- KHDRBS2 (KH RNA binding domain containing, signal transduction associated 2)
- KIT (KIT proto-oncogene, receptor tyrosine kinase)
- RAMAC (RNA guanine-7 methyltransferase activating subunit)
- CCDC33 (coiled-coil domain containing 33)
- FOS (Fos proto-oncogene, AP-1 transcription factor subunit)
- TXNIP (thioredoxin interacting protein)
- RBM7 (RNA binding motif protein 7)
- FOSL1 (FOS like 1, AP-1 transcription factor subunit)
- EGR1 (early growth response 1)
- SORBS3 (sorbin and SH3 domain containing 3)
- LNX1 (ligand of numb-protein X 1)
- JUNB (JunB proto-oncogene, AP-1 transcription factor subunit)
- HNRNPK (heterogeneous nuclear ribonucleoprotein K)
- PSMF1 (proteasome inhibitor subunit 1)
